cerebellar climbing fiber to Purkinje cell synapse (GO:0150053)
Rattus norvegicus, miEAA, GO Annotations indirect mature

microRNAs (2):
- rno-miR-29b-3p
- rno-miR-124-3p
